CCT2
Homo sapiens, Harmonizome dataset Hub Proteins Protein-Protein Interactions

chaperonin containing TCP1, subunit 2 (beta). The protein encoded by this gene is a molecular chaperone that is a member of the chaperonin containing TCP1 complex (CCT), also known as the TCP1 ring complex (TRiC). This complex consists of two identical stacked rings, each containing eight different proteins. Unfolded polypeptides enter the central cavity of the complex and are folded in an ATP-dependent manner. The complex folds various proteins, including actin and tubulin. Two transcript variants encoding different isoforms have been found for this gene. [provided by RefSeq, Nov 2010] (NCBI Entrez Gene Database, 10576)

Link: http://www.ncbi.nlm.nih.gov/gene/10576
Set type: hub protein
Association: protein-hub protein associations from aggregated protein-protein interaction data
Measurement: association by data aggregation

Genes (114):
- AAR2 (AAR2 splicing factor)
- ABCC8 (ATP binding cassette subfamily C member 8)
- ACO1 (aconitase 1)
- ACTB (actin beta)
- AKT1 (AKT serine/threonine kinase 1)
- ARL3 (ARF like GTPase 3)
- ARRB1 (arrestin beta 1)
- ATG16L1 (autophagy related 16 like 1)
- ATG3 (autophagy related 3)
- CAP2 (cyclase associated actin cytoskeleton regulatory protein 2)
- CCNE1 (cyclin E1)
- CCR4 (C-C motif chemokine receptor 4)
- CCT2 (chaperonin containing TCP1 subunit 2)
- CCT3 (chaperonin containing TCP1 subunit 3)
- CCT4 (chaperonin containing TCP1 subunit 4)
- CCT7 (chaperonin containing TCP1 subunit 7)
- CDC20 (cell division cycle 20)
- CDC34 (cell division cycle 34, ubiquitin conjugating enzyme)
- CDH1 (cadherin 1)
- CDK7 (cyclin dependent kinase 7)
- CLCN1 (chloride voltage-gated channel 1)
- COP1 (COP1 E3 ubiquitin ligase)
- CTTNBP2 (cortactin binding protein 2)
- CYLD (CYLD lysine 63 deubiquitinase)
- DSN1 (DSN1 component of MIS12 kinetochore complex)
- ENG (endoglin)
- EPHA3 (EPH receptor A3)
- ESF1 (ESF1 nucleolar pre-rRNA processing protein)
- FPR3 (formyl peptide receptor 3)
- GABARAP (GABA type A receptor-associated protein)
- GABARAPL1 (GABA type A receptor associated protein like 1)
- GABARAPL2 (GABA type A receptor associated protein like 2)
- GINS2 (GINS complex subunit 2)
- GRHL3 (grainyhead like transcription factor 3)
- HAT1 (histone acetyltransferase 1)
- HGH1 (HGH1 cochaperone)
- IGBP1 (immunoglobulin binding protein 1)
- INO80 (INO80 complex ATPase subunit)
- MAP1LC3A (microtubule associated protein 1 light chain 3 alpha)
- MAP1LC3B (microtubule associated protein 1 light chain 3 beta)
- MAP3K11 (mitogen-activated protein kinase kinase kinase 11)
- MAP3K3 (mitogen-activated protein kinase kinase kinase 3)
- MAPK13 (mitogen-activated protein kinase 13)
- MCM2 (minichromosome maintenance complex component 2)
- MEPCE (methylphosphate capping enzyme)
- MIS12 (MIS12 kinetochore complex component)
- MLST8 (MTOR associated protein MLST8)
- MOB4 (MOB family member 4, phocein)
- MSI1 (musashi RNA binding protein 1)
- MTREX (Mtr4 exosome RNA helicase)
- MYC (MYC proto-oncogene, bHLH transcription factor)
- NAA25 (N-alpha-acetyltransferase 25, NatB auxiliary subunit)
- NAT1 (N-acetyltransferase 1)
- NCBP1 (nuclear cap binding protein subunit 1)
- NCBP2 (nuclear cap binding protein subunit 2)
- NFYB (nuclear transcription factor Y subunit beta)
- NIP7 (nucleolar pre-rRNA processing protein NIP7)
- NSG2 (neuronal vesicle trafficking associated 2)
- NSMCE3 (NSE3 component of SMC5/6 complex)
- NTHL1 (nth like DNA glycosylase 1)
- PDCD11 (programmed cell death 11)
- PDCL3 (phosducin like 3)
- PEX7 (peroxisomal biogenesis factor 7)
- PGK1 (phosphoglycerate kinase 1)
- PLP2 (proteolipid protein 2)
- POLR2A (RNA polymerase II subunit A)
- PPIP5K1 (diphosphoinositol pentakisphosphate kinase 1)
- PPP2CA (protein phosphatase 2 catalytic subunit alpha)
- PPP2CB (protein phosphatase 2 catalytic subunit beta)
- PPP2R2C (protein phosphatase 2 regulatory subunit Bgamma)
- PPP4C (protein phosphatase 4 catalytic subunit)
- PRC1 (protein regulator of cytokinesis 1)
- PRPF40A (pre-mRNA processing factor 40A)
- PRPF6 (pre-mRNA processing factor 6)
- PSMD3 (proteasome 26S subunit, non-ATPase 3)
- PWP1 (PWP1 homolog, endonuclein)
- RABAC1 (Rab acceptor 1)
- RAD21 (RAD21 cohesin complex component)
- RIPK3 (receptor interacting serine/threonine kinase 3)
- RO60 (Ro60, Y RNA binding protein)
- RPL30 (ribosomal protein L30)
- RPS6KA1 (ribosomal protein S6 kinase A1)
- RPS6KB1 (ribosomal protein S6 kinase B1)
- SEM1 (SEM1 26S proteasome subunit)
- SLC2A4 (solute carrier family 2 member 4)
- SNRPD3 (small nuclear ribonucleoprotein D3 polypeptide)
- SPAG9 (sperm associated antigen 9)
- SPATA32 (spermatogenesis associated 32)
- SPP1 (secreted phosphoprotein 1)
- SPSB1 (splA/ryanodine receptor domain and SOCS box containing 1)
- SRR (serine racemase)
- SRRM2 (serine/arginine repetitive matrix 2)
- STK24 (serine/threonine kinase 24)
- STRN (striatin)
- STRN3 (striatin 3)
- STRN4 (striatin 4)
- SUMO4 (small ubiquitin like modifier 4)
- TAF5 (TATA-box binding protein associated factor 5)
- TBK1 (TANK binding kinase 1)
- TCP1 (t-complex 1)
- TEAD2 (TEA domain transcription factor 2)
- TOP2A (DNA topoisomerase II alpha)
- TRIM21 (tripartite motif containing 21)
- TRRAP (transformation/transcription domain associated protein)
- TSEN2 (tRNA splicing endonuclease subunit 2)
- USP7 (ubiquitin specific peptidase 7)
- UTP4 (UTP4 small subunit processome component)
- WDR36 (WD repeat domain 36)
- WDR46 (WD repeat domain 46)
- XPC (XPC complex subunit, DNA damage recognition and repair factor)
- XPO1 (exportin 1)
- YWHAB (tyrosine 3-monooxygenase/tryptophan 5-monooxygenase activation protein beta)
- YWHAG (tyrosine 3-monooxygenase/tryptophan 5-monooxygenase activation protein gamma)
- YWHAZ (tyrosine 3-monooxygenase/tryptophan 5-monooxygenase activation protein zeta)
